# ACVR1B

Organism: Homo sapiens
Source: miEAA, miRTarBase mature

microRNAs (69):
- hsa-miR-6840-3p
- hsa-miR-518b
- hsa-miR-6501-3p
- hsa-miR-6733-5p
- hsa-miR-1321
- hsa-miR-106b-5p
- hsa-miR-135b-5p
- hsa-miR-519d-3p
- hsa-miR-1915-3p
- hsa-miR-106a-5p
- hsa-miR-5689
- hsa-miR-3609
- hsa-miR-4724-5p
- hsa-miR-4779
- hsa-miR-6764-5p
- hsa-miR-6888-3p
- hsa-miR-603
- hsa-miR-4441
- hsa-let-7c-5p
- hsa-miR-526b-3p
- hsa-miR-4695-5p
- hsa-miR-20a-5p
- hsa-miR-26b-5p
- hsa-miR-93-5p
- hsa-miR-153-3p
- hsa-miR-210-3p
- hsa-miR-518f-3p
- hsa-miR-372-5p
- hsa-miR-518d-3p
- hsa-miR-4266
- hsa-miR-6739-5p
- hsa-miR-15a-5p
- hsa-miR-17-5p
- hsa-miR-3680-3p
- hsa-miR-6754-5p
- hsa-miR-4270
- hsa-miR-4699-3p
- hsa-miR-3120-5p
- hsa-miR-448
- hsa-miR-182-5p
- hsa-miR-24-3p
- hsa-miR-548ah-5p
- hsa-miR-8485
- hsa-miR-518a-3p
- hsa-miR-4726-3p
- hsa-miR-4479
- hsa-miR-342-3p
- hsa-miR-373-5p
- hsa-miR-6783-5p
- hsa-miR-6872-3p
- hsa-let-7a-5p
- hsa-miR-7113-5p
- hsa-miR-20b-5p
- hsa-miR-7-5p
- hsa-miR-541-5p
- hsa-miR-616-5p
- hsa-miR-7106-5p
- hsa-miR-4709-3p
- hsa-miR-3121-3p
- hsa-miR-371a-5p
- hsa-miR-3153
- hsa-miR-518c-3p
- hsa-miR-4739
- hsa-miR-4756-5p
- hsa-miR-765
- hsa-miR-199a-5p
- hsa-miR-4796-3p
- hsa-miR-371b-5p
- hsa-miR-197-3p
